Gene group: Alpha-keto acid dehydrogenase complexes
Species: Homo sapiens
Database: HGNC gene groups
Description: References: PMID:38963492.
Identifier: HGNC group 3652
Child terms with annotated genes: Pyruvate dehydrogenase complex subunits (PDH) (5); Oxoglutarate dehydrogenase complex subunits (5); Oxoadipate dehydrogenase complex subunits (3); Branched chain alpha-keto acid dehydrogenase complex subunits (BCKD) (6)

Pyruvate dehydrogenase complex subunits (PDH) (5):
- DLAT (dihydrolipoamide S-acetyltransferase)
- DLD (dihydrolipoamide dehydrogenase)
- PDHA1 (pyruvate dehydrogenase E1 subunit alpha 1)
- PDHB (pyruvate dehydrogenase E1 subunit beta)
- PDHX (pyruvate dehydrogenase complex component X)

Oxoglutarate dehydrogenase complex subunits (5):
DLD, DLST, KGD4, OGDH, OGDHL

Oxoadipate dehydrogenase complex subunits (3):
- DLST (dihydrolipoamide S-succinyltransferase)
- DLD (dihydrolipoamide dehydrogenase)
- DHTKD1 (dehydrogenase E1 and transketolase domain containing 1)

Branched chain alpha-keto acid dehydrogenase complex subunits (BCKD) (6):
BCKDHA BCKDHB BCKDK DBT DLD PPM1K
